# slow endocytic recycling (GO:0032458)

Organism: Mus musculus
Source: miEAA, GO Annotations indirect mature

microRNAs (4):
- mmu-miR-466d-5p
- mmu-miR-466i-5p
- mmu-miR-466k
- mmu-miR-466l-5p
